# inositol-3-phosphate synthase activity (GO:0004512)

Organism: Homo sapiens
Source: miEAA, GO Annotations indirect mature

microRNAs (2):
- hsa-miR-320a-3p
- hsa-miR-197-3p
